# plant ovule, flower

Organism: Oryza sativa
Source: Plant Cell Marker DataBase
Tissue: flower

Markers, experimental evidence (2):
- LOC4338067 (MADS-box transcription factor 58-like): PMID 30715478
- LOC9271572 (MADS-box transcription factor 3-like): PMID 30715478

Plant Ontology: PO:0020003
